# MCF7

Organism: Homo sapiens
Source: Harmonizome dataset Achilles Cell Line Gene Essentiality Profiles
Set type: cell line
Association: gene-cell line associations by sensitivity of cell line to gene knockdown
Measurement: relative cell proliferation

A immortal human breast-derived cell line cell that has the characteristics: Human cell line derived from breast adenocarcinoma. TKG0479 (Deposited from Tohoku Univ.). (Cell Line Ontology, CLO_0050868)

Increased fitness (284):
NFIB SLC4A1 ZNF211 GPR107 ESRRA ZCCHC13 CPA4 SLC1A7 ENPP3 AGTRAP PLCB3 DMRT3 ZNF568 ANK1 FGF21 PREX1 KCNJ4 PHF1 PEBP1 PARP8 VPS13D PIK3CG MBOAT7 PABPN1 PREB
A2ML1 ACADL BRWD1 SORBS1 VPS26A SOX10 ELF1 ERCC6 TAS2R45 GRAP2 PHB1 LYPLAL1 ZNF514 RAB21 ANK3 ZNF628 LSM1 LARGE1 IL22 FBXO9 OGFR ONECUT1 NGB ZNF281 ZNF174
BCR ATP1A4 GAP43 EXOSC4 SLC4A9 MFHAS1 CARM1 CCL25 DNAI7 ARHGAP17 SNX2 OGG1 SERPINA2 RBP2 IRF6 HLA-DQB2 RGS1 STAMBPL1 CDK2 PLCZ1 HTR2B ELMO2 CYP26B1 RAD52 FUS
RIC8B ARHGEF4 LMO4 ABCB9 EFCAB11 HDAC1 COBL PON2 ALG1L1P TRPM4 ARFGAP3 HLA-E GLIS1 RGS17 TMPRSS13 RNF145 RNF213 ROBO3 GAB1 RAB31 CTSC MAN2A1 TAS2R14 NT5M ATP2C1
ST3GAL5 USP14 ANXA7 SRM MAD1L1 ZCCHC3 ARPIN-AP3S2 NRIP1 ALX4 UBXN8 ADPRHL1 CHD1 ZBTB22 CCKBR NOS2 BCL2L2-PABPN1 MST1R GNA11 DUS3L KRTAP5-2 MYL4 OR56B1 IGF2 VN1R5 MEX3C
SRP19 SFXN2 NFE2L2 ADAM17 FFAR2 TAL1 FURIN PCDHA13 COL13A1 RNASE8 NLRP3 PDCD6IP PCSK4 HIBADH INHBA NKIRAS2 CHID1 SENP8 PSAP MMP23A SLITRK4 RGL4 POLL DR1 COL7A1
TAS2R9 RABEP1 OPN4 NUCKS1 OR2J2 TLX1 SLC5A3 CXCL11 BAG6 CBX6 TSHZ3 TMEM126B MTMR1 KRT4 ZNF766 GABBR2 METAP1 SERPINB12 HOXC8 KCNH3 SMAD4 STK35 CCL14 SLC37A1 IDI1
PAWR STRADA SERPINA4 ANGPT2 HSD17B11 MMP23B MID1 WHR1 PHLPP2 ZNF135 TRAT1 NFKBIA ABCA5 PCDHA10 CSF1 POLE2 BCKDHA MAP3K8 PCSK1 FZD4 KAT5 S100B ELOC PDCL YWHAQ
ALG8 HSPA14 HELLS LMBR1 NCLN TRPV2 LALBA JAK3 DPP4 DDX27 FAS RUVBL2 ZNF560 STK3 NEK2 YWHAZ EFEMP1 ACBD3 STRN MATN3 CBR1 BTNL3 VPREB1 TBXT TWNK
PPP2R2D MAP4K2 GLUL ATP10A HNRNPH1 AFF4 SIN3A COL8A1 SCN11A ANAPC2 HLA-DRB5 GMPR LRRFIP1 SPNS1 MED19 HMGB2 CBFA2T3 ZNF84 AGPAT3 DRG2 CCNT2 SGPL1 GABRA3 TSSK3 LCK
AXL B3GAT2 DERA RHOT2 KLF5 AGTR1 S100A4 CBR3 ROGDI MKRN3 NME7 ECHS1 MMP15 CIITA NSD2 DUSP18 QKI INS-IGF2 DGKQ SGCE KHDRBS2 AASDHPPT PPP4R1 GATA6 ANTXR2
BAZ2B PRR15L MEX3B BIRC2 ABCD3 SASH3 GHSR MFSD11 NRF1

Decreased fitness (422):
MIB2, NDUFA9, NDUFV2, FUBP1, RPE, CPA2, CTSD, KDM1A, NDUFV1, NEUROG2, HS6ST1, RORA, DIP2A, TRIP13, RND3, HBD, POMGNT1, UQCRC1, FDPS, TRIM33, OVCA2, NDUFA10, MTA1, UQCRC2, ARHGEF19,
NDUFB6, MCTP2, IDS, ENAH, KCTD10, ZNF250, NDUFS7, RPS18, CNGA3, JDP2, NDUFA1, SAFB, ATP5MF-PTCD1, BRD8, CSNK1A1, RPL5, PARP16, DEGS2, NDUFB9, SPTLC2, TUFT1, EGR1, DLAT, COX6A1, RNF130,
ZSCAN20, KRTAP10-5, AATF, GTF2F1, SET, PSMD14, ADSL, ATF4, TTF2, CAPZB, PRKACA, UBA3, PPIA, UCN, MAFK, IL27RA, NDUFB8, GDF2, DDX50, NDUFB4, DKK3, ATP1A2, CIC, ATR, SMC2,
PTAFR, KLF6, PTGES3, FNTA, ITGA4, ALG12, NPHP4, TUBA1A, PSAT1, ADGRL2, P3H1, ERP29, PTGR3, ADCK5, NUCLEOLIN, FOXD2, HCCS, UBE2D1, IFNA13, CD209, H4C9, DDB1, UQCRQ, ATP5F1A, RNASEH2A,
H1-7, ATP5PO, ADHFE1, PRPF31, ADGRE3, NCBP1, PDHB, CXCL10, ZNF320, ATP1A1, NPR2, SFSWAP, PSMB7, USP7, NRAS, ATP6V0A4, ELP1, UGGT1, TRIM41, POLR1C, SLC12A6, RHOB, RGS4, ZNF461, POLD4,
MYNN, SPRY4, NDUFS1, ANK2, SMG1, SLC39A13, DYNC1H1, KIR2DL1, SPIB, RPL34, MCM5, PCDHB9, NFIC, GGT3P, SEMA6D, CELA1, ATXN3, CENPA, CDK4, TRIM26, H2AJ, TBX5, ENTPD2, TFAP2C, CYP27C1,
CD3G, ZNF623, MDM4, BCCIP, ATPAF2, SAMD4B, ZNF513, DLG4, CANX, RTF1, PLD2, MICAL3, TCF19, PIK3R2, ZNF217, IL1R1, KATNB1, AAK1, PSMD3, SPRYD7, SOX18, FOXA1, CHRM4, RPS8, RPS3,
RPL37, CLEC4D, KIF17, ZNF479, KIR2DL4, CCNT1, ZNF430, CTSB, SUMO2, OR10A2, RALGAPA1, ZNF496, PCSK6, ACSM1, STX4, IFNA1, HOXB6, MMP24, UBR5, CHAF1A, PCDHGA10, SYT9, TTLL4, PAPPA2, CBL,
USP2, SLC26A3, ERBIN, PRKCZ, SSRP1, RPS6, PSMB3, RAB43, PROKR2, HS3ST5, SLC28A3, GPX1, FASN, MEN1, ELF5, ELAC2, RAB11A, LOC729739, EPC1, GRK1, CDK9, SPRED2, GPSM1, PHF11, TPCN2,
ZNF420, SPDEF, SLC13A3, UGT2B28, AGPAT2, MRPL38, HNRNPA0, TRIM45, DIO2, CRYAA, ZNF800, SOX14, LIPM, DDOST, CASP6, IL18R1, CRY1, GRK7, HSD3BP4, PSMB2, RPSA2, PPME1, SNRPB, FOXD1, CDCA8,
ACACA, MAPKAPK5, GPR31, HOXC5, OR2S2, IPMK, WNT1, SULF1, BCS1L, ZNF595, TLR4, NUP93, TUSC2, IMP4, D2HGDH, PTPN12, METAP2, BTF3, ETFDH, ARHGEF25, HADHB, HUNK, LOC647208, GPR27, SELE,
TFAP2A, MORC3, RPS13, TNFSF14, RPS15, PLCD3, MRPL37, SSTR2, PLA2G2A, SGCB, IARS1, PPP1R7, ZNF329, ADORA3, NUP155, CYP2C9, PSMD13, SLITRK5, RPS9, XRN2, RPSA, MVD, KLF13, XAB2, RHEB,
MLC1, RPS19, OTX2, ATP5PD, LHX5, SDHC, UBL4A, IFNAR1, IGFBP1, ACAD9, COPA, PLCH1, LANCL2, RPS4X, LBX1, CPPED1, PTPN1, HSD17B12, HTRA4, UCHL3, ILF2, SF3A2, ZNF93, SULT2A1, CHST14,
ZFX, ACCS, RPA2, RPTOR, IGF2R, ABCB7, HSPA4, ATRX, COX6B1, DNASE1L2, COPS2, LY75, LOC390705, CWC22, POLR2F, GRIK3, HIBCH, ZNF45, EFHC1, CELA2B, RTEL1-TNFRSF6B, TIMM50, RASA1, MDM2, AHR,
GATA4, VPS37A, IFT20, BMP5, HYOU1, PITX3, ATP5F1D, PRSS12, KLF15, ZFP37, SNRNP70, ABL2, TAF13, SLC5A11, CDC42, ZNF497, SDS, COX4I1, PTPRCAP, TRPS1, ERCC1, KHSRP, CRX, UIMC1, RPSAP9,
ADAMTS9, BTF3L4, GNB1L, PLIN3, PRKN, CPLANE2, KISS1, CCT6A, SEMA5A, PSMD11, BPGM, FOXC1, RFX1, OR2T1, KCTD6, SLC30A9, NUDT1, MAP3K11, RNF149, TRPM6, DPYS, DPP7, PRDM12, ATG4C, CXCL1,
RPL31, MYF6, OR10J1, FOXB1, BIRC6, KCNG4, AFG3L1P, DKC1, GLP1R, ADORA1, MNT, OGDH, SUPV3L1, LOC390877, POR, MXD3, SNRNP27, IL1B, HOXB4, IFNA21, PSMA1, STK32C
